Organism: Homo sapiens
Source: Harmonizome dataset GO Biological Process Annotations 2023
Set type: biological process
Association: gene-biological process associations from curated gene annotations
Measurement: association by literature curation

Genes (15):
CLEC7A, FPR2, GSTP1, ITGB2, ITGAM, CRP, PRKCD, MAPT, CD177, AATF, SOD1, SYK, F2RL1, TGFB1, TYROBP

Set: regulation of superoxide anion generation
Any process that modulates the frequency, rate or extent of enzymatic generation of superoxide by a cell. (Gene Ontology, GO_0032928)
Link: http://amigo.geneontology.org/amigo/term/GO_0032928
